Transcriptional activation of cell cycle inhibitor p21
Homo sapiens, miEAA, miRPathDB Reactome mature

microRNAs (51):
hsa-miR-1972, hsa-miR-6795-5p, hsa-miR-17-5p, hsa-miR-663a, hsa-miR-1909-3p, hsa-miR-106b-5p, hsa-miR-106a-5p, hsa-miR-125a-5p, hsa-miR-4725-3p, hsa-miR-20a-5p, hsa-miR-28-5p, hsa-miR-6842-5p, hsa-miR-4488, hsa-miR-3937, hsa-miR-4306, hsa-miR-6787-5p, hsa-miR-6819-5p, hsa-miR-6780b-5p, hsa-miR-4697-5p, hsa-miR-4644, hsa-miR-6722-3p, hsa-miR-6756-5p, hsa-miR-3196, hsa-miR-4651, hsa-miR-608,
hsa-miR-6816-5p, hsa-miR-185-5p, hsa-miR-505-5p, hsa-miR-1233-5p, hsa-miR-125b-5p, hsa-miR-4682, hsa-miR-6766-5p, hsa-miR-7110-5p, hsa-miR-6737-5p, hsa-miR-6752-5p, hsa-miR-4531, hsa-miR-6803-5p, hsa-miR-328-5p, hsa-miR-10b-5p, hsa-miR-3180, hsa-miR-1237-5p, hsa-miR-3180-3p, hsa-miR-6812-5p, hsa-miR-1908-5p, hsa-miR-6887-5p, hsa-miR-6778-5p, hsa-miR-6805-5p, hsa-miR-6885-5p, hsa-miR-637, hsa-miR-7109-5p,
hsa-miR-4533
